Organism: Mus musculus
Source: miEAA, GO Annotations indirect mature

microRNAs (1):
- mmu-miR-3074-2-3p

microRNA set: adenylate cyclase-activating adrenergic receptor signaling pathway involved in heart process (GO:0086023)
